GO term: regulation of T cell differentiation
Species: Xenopus tropicalis
Database: Gene Ontology annotations
Description: Any process that modulates the frequency, rate or extent of T cell differentiation.
Identifier: GO:0045580
Synonyms: regulation of T lymphocyte differentiation; regulation of T-cell differentiation; regulation of T-lymphocyte differentiation
Parent terms: is a regulation of lymphocyte differentiation; is a regulation of T cell activation
Regulates: regulates T cell differentiation
Child terms with annotated genes: positive regulation of T cell differentiation (2); regulation of regulatory T cell differentiation (2); regulation of alpha-beta T cell differentiation (2)
Aspect: biological process
Evidence codes: IEA electronic annotation

Genes annotated directly (1):
- bcl6 (BCL6, transcription repressor): acts upstream of or within, IEA

Further genes annotated to more specific terms (3):
- ambra1 (autophagy/beclin-1 regulator 1)
- klhl25 (kelch like family member 25)
- sh3rf1 (SH3 domain containing ring finger 1)
